Organism: Homo sapiens
Source: Harmonizome dataset Reactome Pathways 2024
Set type: pathway
Association: protein-pathway associations from curated pathways
Measurement: association by literature curation

Genes (78):
- S100A1 (S100 calcium binding protein A1)
- PSMB5 (proteasome 20S subunit beta 5)
- FGB (fibrinogen beta chain)
- B2M (beta-2-microglobulin)
- VAMP8 (vesicle associated membrane protein 8)
- TLR2 (toll like receptor 2)
- ADRM1 (ADRM1 26S proteasome ubiquitin receptor)
- TAP1 (transporter 1, ATP binding cassette subfamily B member)
- PSMB6 (proteasome 20S subunit beta 6)
- UBA52 (ubiquitin A-52 residue ribosomal protein fusion product 1)
- PSMD11 (proteasome 26S subunit, non-ATPase 11)
- PSMA1 (proteasome 20S subunit alpha 1)
- PSMA4 (proteasome 20S subunit alpha 4)
- IKBKG (inhibitor of nuclear factor kappa B kinase regulatory subunit gamma)
- TLR4 (toll like receptor 4)
- SNAP23 (synaptosome associated protein 23)
- TIRAP (TIR domain containing adaptor protein)
- HLA-C (major histocompatibility complex, class I, C)
- CHUK (component of inhibitor of nuclear factor kappa B kinase complex)
- PSMC2 (proteasome 26S subunit, ATPase 2)
- PSMB1 (proteasome 20S subunit beta 1)
- MYD88 (MYD88 innate immune signal transduction adaptor)
- HLA-A (major histocompatibility complex, class I, A)
- PSMA7 (proteasome 20S subunit alpha 7)
- PSMD1 (proteasome 26S subunit, non-ATPase 1)
- PSMB4 (proteasome 20S subunit beta 4)
- HFE (homeostatic iron regulator)
- SEC22B (SEC22 homolog B, vesicle trafficking protein)
- STX4 (syntaxin 4)
- SEC61B (SEC61 translocon subunit beta)
- PDIA3 (protein disulfide isomerase family A member 3)
- UBB (ubiquitin B)
- HLA-G (major histocompatibility complex, class I, G)
- VAMP3 (vesicle associated membrane protein 3)
- TAPBP (TAP binding protein)
- PSMB7 (proteasome 20S subunit beta 7)
- PSMB3 (proteasome 20S subunit beta 3)
- LY96 (lymphocyte antigen 96)
- SEC61A2 (SEC61 translocon subunit alpha 2)
- PSMA2 (proteasome 20S subunit alpha 2)
- HLA-B (major histocompatibility complex, class I, B)
- PSMD12 (proteasome 26S subunit, non-ATPase 12)
- PSMA5 (proteasome 20S subunit alpha 5)
- CALR (calreticulin)
- BTK (Bruton tyrosine kinase)
- IKBKB (inhibitor of nuclear factor kappa B kinase subunit beta)
- PSMD6 (proteasome 26S subunit, non-ATPase 6)
- FGA (fibrinogen alpha chain)
- PSMD7 (proteasome 26S subunit, non-ATPase 7)
- PSMD13 (proteasome 26S subunit, non-ATPase 13)
- TLR6 (toll like receptor 6)
- CD36 (CD36 molecule (CD36 blood group))
- TAP2 (transporter 2, ATP binding cassette subfamily B member)
- HMGB1 (high mobility group box 1)
- FGG (fibrinogen gamma chain)
- PSMD14 (proteasome 26S subunit, non-ATPase 14)
- S100A9 (S100 calcium binding protein A9)
- HLA-F (major histocompatibility complex, class I, F)
- PSMD8 (proteasome 26S subunit, non-ATPase 8)
- SEM1 (SEM1 26S proteasome subunit)
- HLA-E (major histocompatibility complex, class I, E)
- PSMC3 (proteasome 26S subunit, ATPase 3)
- PSMB2 (proteasome 20S subunit beta 2)
- S100A8 (S100 calcium binding protein A8)
- PSMC6 (proteasome 26S subunit, ATPase 6)
- RPS27A (ribosomal protein S27a)
- UBC (ubiquitin C)
- CD14 (CD14 molecule)
- PSMD2 (proteasome 26S subunit ubiquitin receptor, non-ATPase 2)
- TLR1 (toll like receptor 1)
- PSMC4 (proteasome 26S subunit, ATPase 4)
- SEC61G (SEC61 translocon subunit gamma)
- PSMC5 (proteasome 26S subunit, ATPase 5)
- PSMC1 (proteasome 26S subunit, ATPase 1)
- PSMA3 (proteasome 20S subunit alpha 3)
- PSMD3 (proteasome 26S subunit, non-ATPase 3)
- PSMA6 (proteasome 20S subunit alpha 6)
- SEC61A1 (SEC61 translocon subunit alpha 1)

Set: ER-Phagosome pathway
Link: https://reactome.org/PathwayBrowser/#/R-HSA-1236974
